Gene list: carcinoma; nasopharyngeal neoplasms
Species: Homo sapiens
Database: Harmonizome dataset GAD Gene-Disease Associations
Description: disease cluster belonging to disease group cancer (Genetic Association Database)
Set type: disease
Association: gene-disease associations curated from genetic association studies
Measurement: genetic association by data aggregation from genome-wide association and other genetic association studies

Genes (12):
- HLA-C (major histocompatibility complex, class I, C)
- NFKB1 (nuclear factor kappa B subunit 1)
- TP53 (tumor protein p53)
- DLC1 (DLC1 Rho GTPase activating protein)
- HLA-A (major histocompatibility complex, class I, A)
- CYP2E1 (cytochrome P450 family 2 subfamily E member 1)
- GABBR1 (gamma-aminobutyric acid type B receptor subunit 1)
- TNF (tumor necrosis factor)
- HLA-B (major histocompatibility complex, class I, B)
- MICA (MHC class I polypeptide-related sequence A)
- IL10 (interleukin 10)
- HLA-F (major histocompatibility complex, class I, F)
